Gene set: POLR2A
Species: Homo sapiens
Database: Harmonizome dataset Hub Proteins Protein-Protein Interactions
Description: polymerase (RNA) II (DNA directed) polypeptide A, 220kDa. This gene encodes the largest subunit of RNA polymerase II, the polymerase responsible for synthesizing messenger RNA in eukaryotes. The product of this gene contains a carboxy terminal domain composed of heptapeptide repeats that are essential for polymerase activity. These repeats contain serine and threonine residues that are phosphorylated in actively transcribing RNA polymerase. In addition, this subunit, in combination with several other polymerase subunits, forms the DNA binding domain of the polymerase, a groove in which the DNA template is transcribed into RNA. [provided by RefSeq, Jul 2008] (NCBI Entrez Gene Database, 5430)
Link: http://www.ncbi.nlm.nih.gov/gene/5430
Set type: hub protein
Association: protein-hub protein associations from aggregated protein-protein interaction data
Measurement: association by data aggregation

Genes (157):
MED1, GRB2, CREBBP, MED17, INTS5, GTF2H4, SAFB, CPSF2, DHX9, PQBP1, EP300, POLR2C, TCEA1, SMARCC1, POLR2K, MED12, CTDSP1, MED15, CSTF1, MDC1, GTF2H1, PCIF1, NELFA, BRCA1, GTF2E2,
HNRNPF, CDK9, PRKDC, POLR2E, CCNC, INTS6, NEDD4, CASP10, MED14, GTF2E1, POLR2F, NONO, FUS, AGO1, MED30, ERCC5, MEN1, MAPK3, POLR2B, CTDSP2, CDK8, INTS13, TERT, XRCC5, CLP1,
POLR2D, TCERG1, SMN1, MAPK1, MAPK14, POLR2G, SSRP1, MCM3, CPSF3, EGLN1, SMARCB1, TAF10, MED19, NF1, MED28, MED26, WAC, MYC, SMARCC2, PAF1, NFKB1, SETD1A, TRAK1, AIRE, RECQL5,
MED9, SMN2, SMYD3, DDX5, TRAM2, POLR2H, ITCH, CCNL2, TBP, CDK12, WWOX, CBX3, SUPT6H, MTOR, ACTL6A, MED21, KAT2B, FCP1, KLK2, CTDP1, GABARAPL1, SMARCE1, SMARCA2, GTF2F2, CCNK,
ELL, CTCF, GPN1, CDC73, SETD2, GSK3B, RXRA, POLR2L, INTS3, H2AX, UBA1, UBC, POLR2I, KMT2A, TAF11, ATF7IP, CPSF1, ABL1, PPIG, IWS1, RPAP3, CDK7, MED10, XAB2, MED4,
PIN1, ZNF74, HTATSF1, SETD1B, CDK2, GTF2F1, INTS7, EGLN2, CSH2, ACTB, INTS11, BARD1, NR0B2, SMARCA4, GTF2B, INTS1, SUPT5H, UBE2L3, SND1, MAGI2, VHL, UPF1, NELFE, MED29, RPAP2,
VDR, POLR2J, HNRNPU, CCAR2, ELP3, ERCC6, CDK1
